microRNA: mmu-miR-1911-5p
Species: Mus musculus
Database: DIANA-TarBase v9

Targets supported by HITS-CLIP (94):
Taok1, Xrn1, Sirt1, Spice1, Polr2a, Plagl2, Csad, Gramd1b, Bod1l, Chtf8, Serp1, Slc25a25, Selenos, Socs5, Zfp280b, Grhl1, Actn1, Peg3, Ddx42, Rap2c, Hcls1, Elk4, Zfp748, Golt1b, Trappc13,
Qars1, Skp1, Wipf1, Rrp8, Slc35e1, Smyd3, Galnt4, Krt14, Gata3, Utp14b, Smarca2, Xbp1, Tbl1xr1, Pdcd6ip, Oxa1l, Simc1, Tgfbr2, Gimap1, Med31, Foxc1, Nemp1, Rnf146, Cdc42se1, Yme1l1, Ikzf1,
Hectd1, Yap1, Pom121, Slc19a2, Cflar, Sphk2, Pmm2, Dnmt3a, Zswim3, Ppp1cb, Txndc5, Slc36a1, Atpaf2, Med25, Npat, Sash1, Plxna2, Stat4, Tenm2, B3gnt7, Arid3a, Washc1, Zmat3, Nub1, Tnpo1,
Hnrnpk, Ripor2, Reep4, Kif5b, Nup50, Pus10, Gsn, Kbtbd2, Derpc, Paip2, Ing5, Eef2, Krt17, Phf20, Zfp740, Ralb, Dgkd, Tshz1, Pim1
